Organism: Xenopus laevis
Source: Alliance of Genome Resources disease annotations
Evidence codes: IEA electronic annotation

Associated genes (1):
- rnf113a.S (ring finger protein 113A S homeolog): implicated via orthology, IEA based on RNF113A (Hsa)

Disease: nonphotosensitive trichothiodystrophy 5
A nonphotosensitive trichothiodystrophy characterized by sparse and brittle hair, facial dysmorphism, global developmental delays, growth deficiency, hypogonadism, and structural brain abnormalities that has material basis in hemizygous mutation in the RNF113A gene on chromosome Xq24.
Identifier: DOID:0111868
Synonyms: RNF113A-RELATED CONDITION; TTD5
Parent terms: is a X-linked dominant disease; is a nonphotosensitive trichothiodystrophy
